Mismatch repair
Homo sapiens, miEAA, miRPathDB KEGG mature

microRNAs (6):
hsa-miR-615-3p hsa-miR-632 hsa-miR-4288 hsa-miR-193b-3p hsa-miR-1231 hsa-miR-1-3p
